Vulvar Vestibulitis Syndrome
Homo sapiens, Enrichr library Rare Diseases GeneRIF ARCHS4 Predictions

Set type: genes associated with a disease
Resource: https://www.ncbi.nlm.nih.gov/gene/about-generif

Genes (200):
CCL2, ACSL1, TNIP1, CTSZ, MAN2B1, SOD2, SPHK1, SPSB1, SOCS1, BCL3, C8B, OGFR, PTX3, SLC25A47, CYP2C8, LILRB4, CD83, NFKBIZ, IER3, ARHGEF11, ADORA2A, PDGFB, TYMP, OSCAR, PILRA,
TNF, IRAK2, AQP9, AFM, CYP2E1, DUSP5, GRINA, LAMP1, CH507-9B2.1, SOCS3, MAPKAPK2, ELL, RAB7B, CCR5, CLCF1, XXBAC-BPG116M5.17, DHX58, LILRB1, ATP13A3, COXFA4L3, CXCL8, MTND4P20, ACOD1, MAP2K3, HP,
FNIP2, RASL11A, SBNO2, NFKB2, PSAP, NFKBIE, LILRB5, IL15RA, CHMP4B, TNFAIP2, SLC15A3, RELB, SIGLEC1, MAP3K8, CYP27B1, PIM3, C8A, ABTB2, RP5-966M1.6, CD40, ITIH4, TRIP10, FOSL2, HCAR2, MMP19,
EPOP, RNF144B, NEURL3, GAA, SLC2A6, IFIH1, TMEM63B, SERPINB8, CASP5, LILRB2, RP11-12A2.1, EHD1, CCRL2, CXCL16, DOT1L, SIRPA, SAMSN1, EMILIN2, LIPN, ZNFX1, RIPK1, DENND5A, CFHR3, ICAM1, IL27,
NECTIN2, LACTB, CXCL3, PFKFB3, APOA5, TLR2, IL1A, TNIP3, GPR84, TICAM1, PIK3R5, CSRNP1, NINJ1, FLVCR2, SLC49A3, CSF3, ARHGEF10L, NIPAL4, TRIM25, PTPN1, CCL3, CXCL2, TNFSF9, ETV3, TOM1,
FTL, CD274, FOLR2, CDKN1A, MGAT1, KMO, METRNL, CFHR4, RNF19B, B4GALT5, ARHGAP31, NFKB1, AMPD3, STX11, PLEKHM2, ABCD1, F9, ZNRF2, ADGRE2, C1QC, CD300E, AC013444.1, IL1B, IFNGR2, DRAM1,
MYO9B, IL6, SLAMF7, MSC, SDS, SLC43A2, HCK, IL10, TSLP, PLAUR, GRN, CD68, C3P1, KDM6B, CCL3L3, FFAR3, HELZ2, SERPINB2, GRAMD1A, OASL, CMPK2, BCL2A1, CD163, RAB20, USP12,
IL10RA, PTGS2, TRAF1, GPR132, MMP9, OLR1, TBC1D9, TNFRSF1B, INSIG1, ZC3H12A, CLEC5A, PIK3AP1, PPIF, CREG1, SRC, C9, GCH1, CD4, CYP1B1, FCGRT, CEBPB, FCAMR, SNX9, SQOR, SLAMF1
